Organism: Homo sapiens
Source: Probes & Drugs

Targets (10):
- ALDH1A1 (aldehyde dehydrogenase 1 family member A1): biochemical pActivity 4.55
- AMPC: biochemical pActivity 4.4
- FBXO3 (F-box protein 3): biochemical pActivity 4.8
- GAA (alpha glucosidase): biochemical pActivity 4.55
- GLA (galactosidase alpha): biochemical pActivity 4.45
- HPGD (15-hydroxyprostaglandin dehydrogenase): biochemical pActivity 4.85
- IMPA1 (inositol monophosphatase 1): biochemical pActivity 5.28
- KDM4E (lysine demethylase 4E): biochemical pActivity 4.85
- M1AAP: biochemical pActivity 4.52
- TGR: biochemical pActivity 4.6

Compound: PD227655
